Organism: Drosophila melanogaster
Source: FlyBase phenotype annotations (phenotypic class, or the anatomical structure affected)

Genes whose perturbation gives this phenotype (6):
- Apc2 (Adenomatous polyposis coli 2): Apc2<N175K> PMID:11862214
- sdt (stardust): sdt<78D22> PMID:8631272; sdt<EH681> PMID:8631272
- arm (armadillo): arm<3> PMID:8698810
- baz (bazooka): baz<4> PMID:15479740
- crb (crumbs): crb<11A22> PMID:8631272; crb<8F105> PMID:8631272
- CG14427 (uncharacterized protein): moat<2A> (embryonic stage) PMID:38922850

Phenotype: spot adherens junction
